# positive regulation of catabolic process

Organism: Canis lupus familiaris
Source: Gene Ontology annotations
Aspect: biological process
Evidence codes: IEA electronic annotation

Any process that activates or increases the frequency, rate or extent of the chemical reactions and pathways resulting in the breakdown of substances.

Genes annotated directly: involved in, IEA (5):
ATG7, PRKAA1, PRKAA2, PRKN, TRIM32

Further genes annotated to more specific terms (296):
A0A8I3PDC8, ABCD1, ABCD2, ABHD5, ACTN3, ADAM8, ADRA2A, ADRB2, ADRB3, AGO2, ALKBH5, AMBRA1, ANGPTL3, APOA2, APOA4, APOA5, APOC2, APOE, ASB11, ASB12, ASB13, ASB16, ASB5, ASB9, ATG101,
ATG13, ATG2A, ATM, ATP5IF1, AXIN1, AXIN2, BAG3, BAG6, BCAP31, C4BPB, C9orf72, CALCOCO2, CAV1, CBFA2T3, CCDC22, CCDC6, CCNY, CDC20, CDC20B, CDC37, CDK1, CDK5RAP3, CERS1, CHEK2, CLU,
CNOT1, CNOT3, CNOT4, CNOT6, CNOT7, CNOT9, CPEB3, CUL4A, DAB2IP, DAGLB, DCN, DCP1A, DCP1B, DCP2, DCPS, DDB1, DDRGK1, DELE1, DEPDC5, DET1, DHRSX, DHX36, DIS3L2, DNAJB2, DND1,
DTL, DTX3L, DVL1, ECSCR, EGF, EGLN2, EIF4ENIF1, ENDOG, ENPP7, EZR, FAF1, FBXO22, FBXO7, FBXW7, FBXW8, FLCN, FOXO1, FOXO3, FYCO1, FZR1, GABARAP, GNAI3, GRSF1, GSK3A, GSK3B,
HAMP, HDAC6, HELZ, HERPUD1, HK2, HMGB1, HNF4A, HSP90AA1, HSPA1A, HSPA5, HSPB8, HTT, HUWE1, IFNG, IKBKG, IL1B, IL4, IL6, INS, IRGQ, IRS1, IRS2, ITCH, KCNE2, KHNYN,
L3MBTL3, LARP1, LOC119865722, LRP1, LRRK2, LRSAM1, LSM1, MEFV, METTL14, METTL16, MLXIPL, MTLN, MTOR, MYLIP, NANOS1, NANOS2, NANOS3, NDUFA13, NKD2, NOCT, NOD1, NOP53, NPRL2, NPRL3, NRDC,
NSF, NUB1, NUPR1, NYNRIN, OAZ1, OAZ2, OAZ3, OPTN, PABIR3, PAFAH1B2, PAN2, PAN3, PAQR3, PARN, PATL1, PATL2, PDE12, PHKA1, PIK3C2A, PIM2, PINK1, PIP4K2A, PIP4K2B, PIWIL2, PLEKHF1,
PLEKHN1, PLIN5, PLK1, PLK3, PNLDC1, PNPLA2, PNPT1, POLR2G, PPEF1, PRICKLE1, PRKACA, PRKCD, PRXL2C, PSEN1, PSMD10, PTEN, PTK2B, PTPN1, QKI, RAB37, RAD23A, RALB, RB1CC1, RC3H1, RC3H2,
RDX, RIDA, RILP, RNF180, RNF31, RNF41, RNFT1, RNFT2, RPGR, RUFY4, SAMD4A, SAMD4B, SCT, SESN1, SESN2, SESN3, SETD2, SGSM3, SGTA, SH3BP4, SH3RF1, SH3RF2, SH3RF3, SIRT6, SLC25A4,
SLC35D3, SMCR8, SMURF1, SNCA, SNX18, SNX4, SNX7, SNX9, SOCS4, SOCS5, SORL1, SOX17, STK11, STUB1, STX5, SUPV3L1, SVIP, TBK1, TFEB, TMEM259, TMEM59, TMTC3, TMX1, TNF, TNFRSF1B,
TNRC6A, TNRC6B, TNRC6C, TOB1, TP53INP1, TPCN1, TRAF7, TRIB1, TRIB2, TRIB3, TRIM21, TRIM22, TRIM23, TRIM65, TRIM71, TSC2, TTC5, TUT1, TUT4, TUT7, TWIST1, UBR4, ULK1, ULK2, UPF1,
USP13, USP20, USP5, VCP, VIP, VPS28, VPS35, VSIR, WDR24, WIPI1, YTHDF2, YTHDF3, ZC3H12A, ZC3H12D, ZC3HAV1, ZDHHC19, ZER1, ZFP36, ZFP36L1, ZFP36L2, ZSWIM8

Identifier: GO:0009896
Synonyms: positive regulation of breakdown; positive regulation of catabolism; positive regulation of degradation; up regulation of catabolic process; up-regulation of catabolic process; upregulation of catabolic process
Parent terms: is a positive regulation of metabolic process; is a regulation of catabolic process
Regulates: positively regulates catabolic process
Child terms with annotated genes: positive regulation of mitochondrial RNA catabolic process (3); positive regulation of autophagy (95); positive regulation of nucleotide catabolic process (4); positive regulation of protein catabolic process (115); positive regulation of glycogen catabolic process (1); RNA destabilization (54); positive regulation of lipid catabolic process (20); positive regulation of mRNA catabolic process (64); positive regulation of collagen catabolic process (1); positive regulation of ornithine catabolic process (1); positive regulation of hydrogen peroxide catabolic process (1); positive regulation of DNA catabolic process (1); positive regulation of glucose catabolic process to lactate via pyruvate (1); positive regulation of miRNA catabolic process (2); positive regulation of receptor catabolic process (4)
